Structure: MSapapp
Species: Caenorhabditis elegans
Database: WormBase anatomy annotations
Description: embryonic cell
Identifier: WBbt:0006492
Parent terms: is a embryonic cell

Genes expressed here (3):
- elt-6 (Transcription factor elt-6): WBPaper00004833
- egl-18 (Putative transcription factor egl-18): WBPaper00004833
- hlh-2 (Helix-loop-helix protein hlh-2): WBPaper00002826

Genes expressed here: WBPaper00040986 (15):
- tbx-9 (T-box transcription factor tbx-9)
- hlh-1 (Myoblast determination protein 1 homolog)
- cdc-5L (Cell division cycle 5-like protein)
- eef-1A.1 (Elongation factor 1-alpha)
- sup-37 (C2H2-type domain-containing protein)
- pal-1 (Homeobox protein pal-1)
- tbx-8 (T-box transcription factor tbx-8)
- saeg-2 (Suppressor of activated egl-4 protein 2)
- R144.3 (C2H2-type domain-containing protein)
- lin-26 (Transcription factor lin-26)
- die-1 (C2H2-type domain-containing protein)
- myrf-2 (Myelin regulatory factor homolog 2, N-terminal)
- zip-8 (bZIP transcription factor 8)
- ceh-41 (Homeobox domain-containing protein)
- F21D5.9 (C2H2-type domain-containing protein)
